Organism: Homo sapiens
Source: Harmonizome dataset GWASdb SNP-Disease Associations
Set type: disease
Association: gene-disease associations by manual GWAS curation
Measurement: genetic association by data aggregation from genome-wide association and other genetic association studies

Genes (16):
- ATOH7 (atonal bHLH transcription factor 7)
- CDKN2B (cyclin dependent kinase inhibitor 2B)
- DCLK1 (doublecortin like kinase 1)
- CHEK2 (checkpoint kinase 2)
- BCAS3 (BCAS3 microtubule associated cell migration factor)
- RERE (arginine-glutamic acid dipeptide repeats)
- MYPN (myopalladin)
- RFTN1 (raftlin, lipid raft linker 1)
- LRP1B (LDL receptor related protein 1B)
- ARID3A (AT-rich interaction domain 3A)
- SCFD2 (sec1 family domain containing 2)
- DENND2A (DENN domain containing 2A)
- TSHR (thyroid stimulating hormone receptor)
- ESRRG (estrogen related receptor gamma)
- PEX14 (peroxisomal biogenesis factor 14)
- MYH9 (myosin heavy chain 9)

Gene set: optic nerve disease
A cranial nerve disease that is located_in the optic nerve. (Human Disease Ontology, DOID_1891)
Link: http://jjwanglab.org/gwasdb/gwasdb2/gwasdb2/go_trait/DOID:1891
